Organism: Arabidopsis thaliana
Source: Gene Ontology annotations
Aspect: biological process
Evidence codes: IEA electronic annotation; IEP expression pattern; IMP mutant phenotype

Genes annotated directly (5):
- ARF10: acts upstream of or within, IMP PMID:17672844
- BT2 (BTB and TAZ domain protein 2): acts upstream of or within, IEP PMID:19525324
- KIN10 (SNF1 kinase homolog 10): involved in, IEA
- 5PTASE13 (Endonuclease/exonuclease/phosphatase family protein): acts upstream of or within, IMP PMID:18931139
- KIN11 (SNF1 kinase homolog 11): involved in, IEA

Further genes annotated to more specific terms (206):
ABA1, ABA2, ABA3, ABCI21, ABF2, ABI4, ABI5, ABR1, ACL, ACR11, ADH1, ANK6, ASML2, ASN1, AT1G12000, AT1G12080, AT1G18160, AT1G19200, AT1G20950, AT1G21400, AT1G22160, AT1G27570, AT1G27595, AT1G47370, AT1G53885,
AT1G53903, AT1G56140, AT1G62480, AT1G66180, AT1G67890, AT1G72180, AT1G73660, AT1G76550, AT2G23440, AT2G40710, AT2G41870, AT3G19940, AT3G22550, AT3G24860, AT3G46430, AT3G55650, AT3G55810, AT3G57540, AT3G59370, AT3G63210, AT4G00238, AT4G00250, AT4G01000, AT4G17410, AT4G17670,
AT4G24480, AT4G26410, AT4G35160, AT4G37220, AT4G38290, AT4G39795, AT5G08660, AT5G10020, AT5G11850, AT5G15660, AT5G20700, AT5G21280, AT5G23750, AT5G25560, AT5G41670, AT5G47060, AT5G47390, AT5G49470, AT5G64640, ATAF2, ATARCA, ATHB13, ATL15, BCE2, bHLH104,
bHLH34, bZIP1, BZIP9, BZO2H3, CAB2, CAD1, Cand2, CIPK8, CIPK9, CP12-1, CP12-2, CPR5, CSD1, CSD2, CTR1, CUL4, CYCD2;1, CYCD3;1, CYCD4;1, CYP79B2, CYP79B3, CYP81F2, CYP83B1, DIN4, DIN9,
DOG1, DYL1, EIF2, EIN2, EIN3, EIR1, ELO1, ETO1, ETR1, EXO70B1, EXO70E1, EXO70E2, FBP, FLS2, GAPA, GAPB, GAPC1, GASA6, GBF6, GLB1, GLU1, GNC, GP ALPHA 1, GPT2, GSH1,
GSL05, GSTU13, HHP1, HHP2, HHP3, HHP4, HHP5, HK3, HSI2, HXK1, HXK2, IPK2BETA, KEA1, KEA2, KOB1, LARP1a, LBA1, LTI78, MEE31, MEE51, MYB51, MYB60, NAC060, NANA, NIP5;1,
NSI, NSL1, OEP16-1, OMT1, ORC3, PAD4, PAP1, PCAP1, PEN2, PEN3, PGK, PGN, PRL, PRL1, PSB29, PUM23, PWP2, RBOH F, REF6, RGS1, RLP23, RLP28, RLP30, ROC4, RPN10,
RPT5B, SAG12, SBE2.1, SBE2.2, SCP2, SIS3, SKIP, SLO2, SR1, SR45, SUS1, SUS3, SWEET16, SWEET17, TAG1, TFL1, TFL2, TIF3H1, TMT1, TMT2, TNO1, TOR, TPS1, TRA2, TSA1,
UGT74B1, VAB1, VIK, VTC2, WOL, WRI1

GO term: response to carbohydrate
Any process that results in a change in state or activity of a cell or an organism (in terms of movement, secretion, enzyme production, gene expression, etc.) as a result of a carbohydrate stimulus.
Identifier: GO:0009743
Synonyms: response to carbohydrate stimulus
Parent terms: is a response to oxygen-containing compound
Child terms with annotated genes: response to mannitol (27); response to monosaccharide (84); response to disaccharide (86); defense response by callose deposition (26); cellular response to carbohydrate stimulus (64); response to sorbitol (6)
